# Gap junction

Organism: Gallus gallus
Source: miEAA, KEGG mature

microRNAs (3):
- gga-miR-130a-3p
- gga-miR-199-5p
- gga-miR-23b-5p
